Organism: Homo sapiens
Source: Enrichr library DisGeNET
Set type: genes associated with a disease
Resource: https://www.disgenet.org

Genes (10):
CEP290 CPLANE1 KIAA0753 KIF7 OFD1 PDE6D TCTN1 TCTN3 TMEM216 TMEM231

Gene set: OROFACIODIGITAL SYNDROME VI
